Relations of Homo sapiens KLK5 in curated interaction databases, through Pathway Commons

KLK5 interacts with A2M (HPRD) [PMID 12890555]; ACAD10 (BioGRID) [PMID 33961781]; ALDH3A1 (BioGRID) [PMID 33961781]; AP3S1 (IntAct/BioGRID) [PMID 26186194, 28514442]; ARSA (IntAct/BioGRID) [PMID 28514442, 33961781]; ATP1A3 (BioGRID) [PMID 33961781]; AURKA (IntAct/BioGRID) [PMID 25640309]; BAG4 (IntAct/BioGRID) [PMID 25640309]; BBS7 (BioGRID) [PMID 26186194]; BMP8B (BioGRID) [PMID 33961781]; CASP8 (IntAct/BioGRID) [PMID 25640309]; CCND3 (IntAct/BioGRID) [PMID 26186194, 28514442, 33961781]; CDC42EP1 (BioGRID) [PMID 33961781]; CELSR2 (BioGRID) [PMID 26186194, 33961781]; CERCAM (IntAct/BioGRID) [PMID 26186194, 28514442]; CFAP298 (IntAct/BioGRID) [PMID 26186194, 28514442, 33961781]; CHD1L (BioGRID) [PMID 26186194]; CLP1 (BioGRID) [PMID 33961781]; CLSTN3 (BioGRID) [PMID 33961781]; COX11 (IntAct/BioGRID) [PMID 26186194, 28514442, 33961781]; CPNE1 (IntAct/BioGRID) [PMID 26186194, 28514442]; DDX19B (BioGRID) [PMID 33961781]; DENND11 (IntAct/BioGRID) [PMID 26186194, 28514442, 33961781]; DHRS7B (BioGRID) [PMID 33961781]; DSG1 (HPRD) [PMID 15140227].
KLK5 interacts with EME1 (IntAct/BioGRID) [PMID 26186194, 28514442, 33961781]; ERBB2 (IntAct/BioGRID) [PMID 25640309]; ERLEC1 (BioGRID) [PMID 33961781]; ESR1 (IntAct/BioGRID) [PMID 25640309]; FBXO2 (BioGRID) [PMID 33961781]; FCSK (IntAct/BioGRID) [PMID 26186194, 28514442]; FLG (IntAct) [PMID 23629652]; FRAS1 (IntAct/BioGRID) [PMID 26186194, 28514442, 33961781]; FREM2 (BioGRID) [PMID 26186194]; FTH1 (IntAct/BioGRID) [PMID 28514442, 33961781]; FUT11 (BioGRID) [PMID 33961781]; GGT7 (BioGRID) [PMID 33961781]; GPR107 (BioGRID) [PMID 33961781]; HDHD5 (BioGRID) [PMID 33961781]; HSPA5 (BioGRID) [PMID 33961781]; IGF1R (IntAct/BioGRID) [PMID 25640309]; INTS14 (BioGRID) [PMID 26186194]; ITGB5 (IntAct/BioGRID) [PMID 26186194, 28514442, 33961781]; L3HYPDH (BioGRID) [PMID 33961781]; LDLR (BioGRID) [PMID 33961781]; LOXL2 (IntAct/BioGRID) [PMID 26186194, 28514442, 33961781]; LRP5 (BioGRID) [PMID 33961781]; LRP6 (IntAct/BioGRID) [PMID 28514442, 33961781]; MANBAL (IntAct/BioGRID) [PMID 32296183]; MAP2K3 (BioGRID) [PMID 33961781].
KLK5 interacts with MCM8 (IntAct/BioGRID) [PMID 26186194, 28514442]; METTL13 (IntAct/BioGRID) [PMID 26186194, 28514442, 33961781]; MKS1 (IntAct/BioGRID) [PMID 26186194, 28514442]; MOCS3 (BioGRID) [PMID 33961781]; MT-ND1 (IntAct/BioGRID) [PMID 26186194, 28514442, 33961781]; NARS2 (BioGRID) [PMID 33961781]; NAT2 (IntAct/BioGRID) [PMID 26186194, 28514442, 33961781]; NEU3 (BioGRID) [PMID 26186194, 33961781]; NOTCH2 (IntAct/BioGRID) [PMID 25640309]; NUBPL (BioGRID) [PMID 33961781]; OAF (BioGRID) [PMID 33961781]; OS9 (IntAct/BioGRID) [PMID 26186194, 28514442]; PASK (IntAct/BioGRID) [PMID 26186194, 28514442, 33961781]; PC (BioGRID) [PMID 26186194]; PCDH7 (IntAct/BioGRID) [PMID 26186194, 28514442, 33961781]; PEX6 (BioGRID) [PMID 33961781]; PI4KA (IntAct/BioGRID) [PMID 28514442]; PI4KAP1 (BioGRID) [PMID 33961781]; POLE2 (IntAct/BioGRID) [PMID 26186194, 28514442, 33961781]; PON2 (BioGRID) [PMID 33961781]; PRPS1L1 (BioGRID) [PMID 33961781]; PRSS16 (BioGRID) [PMID 33961781]; PRSS8 (BioGRID) [PMID 33961781]; PTPRK (BioGRID) [PMID 33961781]; RHOBTB3 (BioGRID) [PMID 33961781].
KLK5 interacts with RHOT1 (BioGRID) [PMID 33961781]; RHOT2 (BioGRID) [PMID 33961781]; SARDH (BioGRID) [PMID 33961781]; SEL1L (BioGRID) [PMID 33961781]; SERPINA1 (HPRD) [PMID 12890555]; SLC25A25 (BioGRID) [PMID 33961781]; SLCO4A1 (BioGRID) [PMID 33961781]; TEFM (BioGRID) [PMID 33961781]; TGFB1 (IntAct/BioGRID) [PMID 25640309]; TIMP1 (BioGRID) [PMID 33961781]; TM9SF4 (BioGRID) [PMID 33961781]; TMED1 (BioGRID) [PMID 33961781]; TMLHE (BioGRID) [PMID 33961781]; TRAPPC9 (BioGRID) [PMID 33961781]; TRMT44 (BioGRID) [PMID 26186194, 33961781]; TSG101 (IntAct/BioGRID) [PMID 25640309]; TTC27 (BioGRID) [PMID 33961781]; TTC5 (BioGRID) [PMID 26186194]; TUBA1A (IntAct/BioGRID) [PMID 26186194, 28514442, 33961781]; TUBA1C (BioGRID) [PMID 33961781]; TUBA4A (IntAct/BioGRID) [PMID 26186194, 28514442, 33961781]; TUBB (BioGRID) [PMID 33961781]; TUBB2A (BioGRID) [PMID 33961781]; TUBB3 (IntAct/BioGRID) [PMID 26186194, 28514442, 33961781]; TUBB4A (BioGRID) [PMID 26186194, 33961781].
KLK5 interacts with TUBB4B (BioGRID) [PMID 33961781]; TUBB6 (BioGRID) [PMID 33961781]; TUBB8 (IntAct/BioGRID) [PMID 26186194, 28514442, 33961781]; TUFM (BioGRID) [PMID 33961781]; TXNDC11 (BioGRID) [PMID 33961781]; TXNRD3 (BioGRID) [PMID 33961781]; ZDHHC19 (BioGRID) [PMID 33961781]; ZNG1A (IntAct/BioGRID) [PMID 26186194, 28514442, 33961781]; ZNG1B (BioGRID) [PMID 33961781]; ZNG1C (BioGRID) [PMID 33961781].